# microtubule nucleation by microtubule organizing center

Organism: Mus musculus
Source: Gene Ontology annotations
Aspect: biological process
Evidence codes: IEA electronic annotation; ISO sequence orthology; ISS sequence or structural similarity

The 'de novo' formation of a microtubule, mediated by the microtubule organizing center.

Genes annotated directly (1):
- Tppp (tubulin polymerization promoting protein): involved in, ISS; IEA; ISO

Further genes annotated to more specific terms (4):
Mzt1, Cpap, Cep192, Nin

Identifier: GO:0051418
Synonyms: microtubule nucleation by microtubule organising centre; microtubule nucleation by MTOC; microtubule organizing center-mediated microtubule nucleation; MTOC-mediated microtubule nucleation
Parent terms: is a microtubule nucleation
Child terms with annotated genes: astral microtubule nucleation (1); microtubule nucleation by interphase microtubule organizing center (1); centrosome-templated microtubule nucleation (2)
